Relations of Homo sapiens CYP4X1 in curated interaction databases, through Pathway Commons

CYP4X1 interacts with EZH2 (BioGRID) [PMID 36517590]; PLEKHA4 (BioGRID) [PMID 31091453]; PPFIA1 (IntAct/BioGRID) [PMID 26186194, 28514442, 33961781].